# lymphangioleiomyomatosis

Organism: Xenopus tropicalis
Source: Alliance of Genome Resources disease annotations
Evidence codes: IEA electronic annotation

A lung disease that is characterized by progressive cystic destruction of the lung and lymphatic abnormalities, frequently associated with renal angiomyolipomas.

Associated genes (15):
- stat1 (signal transducer and activator of transcription 1): marker via orthology, IEA based on STAT1 (Hsa)
- stat3.2 (signal transducer and activator of transcription 3, gene 2): marker via orthology, IEA based on STAT3 (Hsa)
- stat3 (signal transducer and activator of transcription 3 gene 1): marker via orthology, IEA based on STAT3 (Hsa)
- esr1 (estrogen receptor 1): marker via orthology, IEA based on ESR1 (Hsa)
- cpt1a (carnitine palmitoyltransferase 1A): marker via orthology, IEA based on CPT1A (Hsa)
- mmp9.2 (matrix metallopeptidase 9 gene 2): marker via orthology, IEA based on MMP9 (Hsa)
- gapdh (glyceraldehyde-3-phosphate dehydrogenase): marker via orthology, IEA based on GAPDH (Hsa)
- rictor (RPTOR independent companion of MTOR, complex 2): marker via orthology, IEA based on RICTOR (Hsa)
- nos3 (nitric oxide synthase 3): marker via orthology, IEA based on NOS3 (Hsa)
- gls (glutaminase): marker via orthology, IEA based on GLS (Hsa)
- acss2 (acyl-CoA synthetase short chain family member 2, gene 1): marker via orthology, IEA based on ACSS2 (Hsa)
- tsc1 (TSC complex subunit 1): implicated via orthology, IEA based on TSC1 (Hsa)
- tsc2 (TSC complex subunit 2): implicated via orthology, IEA based on TSC2 (Hsa)
- srf (serum response factor): implicated via orthology, IEA based on SRF (Hsa)
- slc16a1 (solute carrier family 16 member 1): marker via orthology, IEA based on SLC16A1 (Hsa)

Identifier: DOID:3319
Synonyms: LAM; lung lymphangioleiomyomatosis; lymphangioleiomyomatoses; lymphangiomyomatoses; lymphangiomyomatosis; pulmonary lymphangioleiomyomatosis
Parent terms: is a perivascular epithelioid cell tumor; is a lung disease; is a Lymphangiomyoma
